Virus-Host PPI P-HIPSTer 2020
Organism: Homo sapiens
Source: Enrichr
Each entry lists human proteins that interact, or are predicted to interact, with a virus or viral protein.

Human papillomavirus 94 E6 protein (gene: E6): SRC, STAT1, BAG3, STAT3, ARHGEF4, FN1, ATM, GRB2
Human papillomavirus 98 E6 protein (gene: E6): SRC, STAT1, BAG3, STAT3, ATM, BRCA1, GRB2, ESR1
Human papillomavirus 98 L2 protein (gene: L2): YWHAG, YWHAE, YWHAB, YWHAQ, SFN, YWHAZ, YWHAH
Human papillomavirus 99 E6 protein (gene: E6): SRC, STAT1, BAG3, STAT3, GRB2
Human papillomavirus 99 L2 protein (gene: L2): YWHAG, YWHAE, YWHAB, YWHAQ, SFN, YWHAZ, YWHAH
Human papillomavirus FA75/KI88-03 L2 protein (gene: L2): YWHAG, YWHAE, YWHAB, YWHAQ, SFN, YWHAZ, YWHAH
Human papillomavirus KC5 E6 (gene: E6): SRC, STAT1, BAG3, STAT3, ATM, GRB2
Human papillomavirus KC5 L2 (gene: L2): YWHAG, YWHAE, YWHAB, YWHAQ, SFN, YWHAZ, YWHAH
Human papillomavirus type 10 envelope protein (gene: E6): SRC, STAT1, BAG3, STAT3, ARHGEF4, ATM, GRB2
Human papillomavirus type 10 envelope protein (gene: E7): SRC, VARS1, STAT1, STAT3, VHL, VHLL, GRB2, ESR1
Human papillomavirus type 101 major capsid L1 protein: YWHAG, YWHAE, YWHAB, YWHAQ, SFN, YWHAZ, YWHAH
Human papillomavirus type 101 L2 protein: YWHAG, YWHAE, YWHAB, YWHAQ, SFN, YWHAZ, YWHAH
Human papillomavirus type 102 E6 protein: SRC, STAT1, BAG3, STAT3, ATM, GRB2
Human papillomavirus type 106 L1 protein: YWHAG, YWHAE, YWHAB, YWHAQ, SFN, YWHAZ, YWHAH
Human papillomavirus type 106 E6 protein: SRC, STAT1, BAG3, STAT3, GRB2
Human papillomavirus type 106 E4 protein: YWHAG, YWHAE, YWHAB, YWHAQ, SFN, YWHAZ, YWHAH
Human papillomavirus type 108 major capsid L1 protein (gene: L1): YWHAG, YWHAE, YWHAB, YWHAQ, SFN, YWHAZ, YWHAH
Human papillomavirus type 108 late gene L2 (gene: L2): YWHAG, YWHAE, YWHAB, YWHAQ, SFN, YWHAZ, YWHAH
Human papillomavirus type 112 E4 protein (gene: E4): YWHAG, YWHAE, YWHAB, YWHAQ, SFN, YWHAZ, YWHAH
Human papillomavirus type 114 E4 protein (gene: E4): YWHAG, YWHAE, YWHAB, YWHAQ, SFN, YWHAZ, YWHAH
Human papillomavirus type 115 major capsid protein L1 (gene: L1): YWHAG, YWHAE, YWHAB, YWHAQ, SFN, YWHAZ, YWHAH
Human papillomavirus type 115 late protein L2 (gene: L2): YWHAG, YWHAE, YWHAB, YWHAQ, SFN, YWHAZ, YWHAH
Human papillomavirus type 118 L2: YWHAG, YWHAE, YWHAB, YWHAQ, SFN, YWHAZ, YWHAH
Human papillomavirus type 119 major capsid protein L1 (gene: L1): YWHAG, YWHAE, YWHAB, YWHAQ, SFN, YWHAZ, YWHAH
Human papillomavirus type 12 late protein (gene: L2): YWHAG, YWHAE, YWHAB, YWHAQ, SFN, YWHAZ, YWHAH
Human papillomavirus type 124 hypothetical protein (gene: E4): YWHAG, YWHAE, YWHAB, YWHAQ, SFN, YWHAZ, YWHAH
Human papillomavirus type 124 minor capsid protein L2 (gene: L2): YWHAG, YWHAE, YWHAB, YWHAQ, SFN, YWHAZ, YWHAH
Human papillomavirus type 13 E6 (gene: E6): SRC, STAT1, BAG3, STAT3, BRCA1, GRB2
Human papillomavirus type 131 E6 (gene: E6): SRC, STAT1, BAG3, STAT3, ATM, GRB2
Human papillomavirus type 131 E4 (gene: E4): YWHAG, YWHAE, YWHAB, YWHAQ, SFN, YWHAZ, YWHAH
Human papillomavirus type 131 L1 (gene: L1): YWHAG, YWHAE, YWHAB, YWHAQ, SFN, YWHAZ, YWHAH
Human papillomavirus type 144 major capsid protein (gene: L1): YWHAG, YWHAE, YWHAB, YWHAQ, SFN, YWHAZ, YWHAH
Human papillomavirus type 144 transforming protein (gene: E6): SRC, STAT1, BAG3, STAT3, ARHGEF4, GRB2
Human papillomavirus type 147 major capsid protein (gene: L1): YWHAG, YWHAE, YWHAB, YWHAQ, SFN, YWHAZ, YWHAH
Human papillomavirus type 14D late protein (gene: L2): YWHAG, YWHAE, YWHAB, YWHAQ, SFN, YWHAZ, YWHAH
Human papillomavirus type 150 putative E4 product (gene: E4): YWHAG, YWHAE, YWHAB, YWHAQ, SFN, YWHAZ, YWHAH
Human papillomavirus type 150 putative E6 product (gene: E6): SRC, STAT1, BAG3, STAT3, GRB2
Human papillomavirus type 150 putative L2 product (gene: L2): YWHAG, YWHAE, YWHAB, YWHAQ, SFN, YWHAZ, YWHAH
Human papillomavirus type 153 E2 protein (gene: L2): YWHAG, YWHAE, YWHAB, YWHAQ, SFN, YWHAZ, YWHAH
Human papillomavirus type 153 L1 protein (gene: L1): YWHAG, YWHAE, YWHAB, YWHAQ, SFN, YWHAZ, YWHAH
